Gene list: negative regulation of angiogenesis
Species: Danio rerio
Database: FishEnrichr library Phenotype GeneRIF
Set type: genes linked to the term through PubMed papers that mention both

Genes (9):
arhgap18 cxcl12a dcbld2 gata4 gsk3ba hoxc9a igf2a mir126a stab2
